Leukemia_Dunne06_38genes
Homo sapiens, GeneSigDB

Table 3. Oligonucleotide array analysis of siRNA-treated t(8;21) AML blasts Changes in expression levels are shown as ratios between cells treated with active siRNA (siAGF1) and cells treated with control siRNA (siAGF6). Genes found to be affected by cDNA and oligonucleotide array analysis of AML1-MTG8-depleted Kasumi-1 cells are shown in bold  genes changed both in AML1/MTG8-depleted Kasumi-1 cells and AML blasts are underlined.

Tissue: Leukemia
Study organism: Human
Platform: affy_U133Plus2
Source paper: PMID 16652140, Table31

Genes (34):
ALDOC ANXA3 ARHGDIA AZU1 BNIP3 CALR CEACAM8 CLC CST7 CSTA FBXL5 GCA HGF HP IGFBP7 KBTBD11 MNDA MS4A3 NKG7 NUCB2 NXF3 P4HA1 PLAC8 PRG2 PRTN3
PTGS2 RETN RNASE2 S100A8 SERPINB2 SLC2A5 SPP1 SSR3 THBS1
